Organism: Homo sapiens
Source: DisGeNET, curated associations
Class: Disease or Syndrome

Associated genes (7):
- F2 (coagulation factor II, thrombin): score 0.60; CTD; 1 papers
- F3 (coagulation factor III, tissue factor): score 0.60; CTD; 3 papers
- THBD (thrombomodulin): score 0.40; CTD; 1 papers
- PROC (protein C, inactivator of coagulation factors Va and VIIIa): score 0.38; CTD; 1 papers
- SERPINC1 (serpin family C member 1): score 0.33; CTD; 3 papers
- F7 (coagulation factor VII): score 0.30; CTD; 1 papers
- OXT (oxytocin/neurophysin I prepropeptide): score 0.30; CTD; 1 papers

Disease: Disseminated Intravascular Coagulation
UMLS: C0012739
